Gene list: PMC4487016 F2
Species: Homo sapiens
Database: Enrichr library PFOCR Pathways 2023
Study: PMC4487016
Set type: genes read from a pathway figure of a published paper
Resource: https://pfocr.wikipathways.org/

Genes (10):
WDR59 MIOS SEC13 NPR3 NPRL2 WDR24 SH3BP4 RHEB SLC38A9 NPR2
